Organism: Homo sapiens
Source: Rat Genome Database Pathway Ontology annotations
Evidence codes: EXP inferred from experiment

Genes annotated directly (2):
- ITGA2B (integrin subunit alpha 2b): EXP from SMPDB
- ITGB3 (integrin subunit beta 3): EXP from SMPDB

Pathway: tirofiban pharmacodynamics pathway
The pathway of tirofiban-interaction and of the biochemical or physiological responses to drug. Tirofiban is a reversible inhibitor of glycoprotein IIb/IIIa. Genetic variations can cause differences in the response of the organism to the drug.
Identifier: PW:0001744
Parent terms: is a tirofiban drug pathway
